Organism: Homo sapiens
Source: singleCellBase
Tissue: Heart

Markers, PMID 31589297 (4):
- CD9 (CD9 molecule)
- PECAM1 (platelet and endothelial cell adhesion molecule 1)
- IFI27 (interferon alpha inducible protein 27)
- CDH5 (cadherin 5)

Cell type: Ec a, Heart
Papers: Cell atlas of the foetal Human heart and implications for autoimmune-mediated congenital heart block
